# kyphomelic dysplasia

Organism: Mus musculus
Source: Alliance of Genome Resources disease annotations
Evidence codes: IEA electronic annotation

A bone remodeling disease characterized by bowing of the limbs, primarily affecting the femurs that has material basis in homozygous mutation in the CCN2 gene on chromosome 6q23.

Associated genes (1):
- Ccn2 (cellular communication network factor 2): implicated via orthology, IEA based on CCN2 (Hsa)

Identifier: DOID:0061155
Synonyms: congenital bowing with short bones; KMD; pseudocampomelia
Parent terms: is a autosomal recessive disease; is a bone remodeling disease; is a bone development disease; is a Multiple Abnormalities
